Gene set: Salivary_gland (part 1 of 5)
Species: Homo sapiens
Database: Enrichr library Jensen TISSUES
Set type: genes or proteins expressed in a tissue or cell type
Resource: http://tissues.jensenlab.org/

Genes (15312):
LMO2, CASP5, LUM, MKLN1, TACC1, MARS1, SAR1A, MARK4, NDUFV1, LHX8, STOML2, SPRTN, DCAF7, FRMPD1, CEP41, DEPP1, KRT6B, SHANK1, CC2D2A, GCN1, HDX, LBX2, C17orf75, PAK1, ZEB2,
XXYLT1, RHBDL1, TNFRSF10C, ADGRF3, LDAF1, ANKRD44, PPP1R1C, BMP2K, NDUFB9, DGKQ, MCC, NECAB1, LOC152586, UBTD1, ZFYVE21, GPR160, CNOT6, CA13, NEDD9, ASF1A, LYPD3, ZNF81, TGIF2LY, TBCCD1, UNC13C,
TM9SF3, MED29, SULT4A1, YOD1, C19orf33, PPP4R1L, F8VRJ9, SLC13A2, CCDC68, CYP4F12, MGST2, PLA2G4C, NPEPL1, BUD23, PTP4A3, EIF2AK1, RORB, MAN1C1, RPS14, EFHC1, MMP9, TUBA3C, NUDT14, ERBB3, PDE8A,
HOXA5, SLC2A6, TAGLN2, CALML3, ANXA9, RAB1B, RPIA, RAD9B, MICU2, NMS, ATP6V1C1, MTRF1, YPEL5, GPX7, RIGI, MED6, BIN1, SH2B2, HGD, BCR, RNASE6, RIPPLY1, SLC15A1, KCNN4, LRRC45,
ARRB1, CHRNA1, QPCT, COMMD1, FADD, DYNLRB2, MYD88, UQCC3, CSGALNACT1, POGLUT3, ZNF19, VDR, HEXB, TMPRSS11A, ALPK1, VWA5B1, INSC, LCN8, RBAK, DSPP, RAD21, ANKRD2, SLITRK3, WDR12, ALDOC,
MED11, PLEKHA7, ZCCHC8, ALK, ZNF503, ETV7, NAALAD2, TNK2, ZRSR2, NSUN7, PARL, SLC16A14, TMEM25, FBXL4, RIMS1, TSSK3, F5H898, IZUMO3, MYLIP, AOC3, ULK2, CFAP107, POU2AF3, TRIM9, ADAM32,
PTPRH, ZNF75D, DMAC2, GPR149, HTN1, ZNF672, PAFAH1B3, LOC100132247, TMEM51-AS2, RALGPS2, BASP1, GUCD1, KCNN3, SLC27A5, POLD2, SAMD9L, OR2Z1, MRPL22, KRTCAP3, MAP7D1, CHM, MYOT, PLCH1, DCAF15, UQCRC1,
TRIM2, COG7, QRICH1, LACTB, CCDC28A, GALNT8, RALGAPB, PCDH18, BLOC1S6, FAM135B, SH3GL2, MT1A, METTL13, MCHR1, ADGRL1, ARFGAP2, PDZK1IP1, SENP5, SPAG16, SIRT4, KCTD16, MAP3K15, PAN3, UVSSA, LYL1,
PRCD, ZBTB34, IQCE, RELL1, EBI3, BRICD5, CR2, PWP2, IGSF21, ZKSCAN5, HSPA8, TSPO, CASKIN1, NKX6-3, FANCD2, PDE7A, ART4, FAM124A, COX7A2, IFNGR2, RSPRY1, ATP13A2, FAM171B, SH3TC1, POLR2I,
ADH4, PDCD1LG2, RAB3GAP1, NAV1, FAU, ABCA1, MSX2, TLN1, RHBDL2, RPL23A, CNR1, IMPDH1, STX8, SDCBP, ZBTB26, DHCR7, MYC, ID3, UBE2D2, CDC42SE2, C16orf96, FBXL19, ABHD4, C19orf47, KLC3,
CT47A2, TRUB2, RSPO1, PLXNA3, E2F2, MCL1, ENPP2, LONP2, ACTR2, ZNF784, ALDH1A1, ARFRP1, BMP4, GLO1, POU3F4, ABCF2, Q5VXX5, PRKAR1B, PLEK, PC, PCGF1, KEL, KCNJ11, CBR4, PLPPR5,
SLC43A1, SAMTOR, ZNF846, TEDC2, GARIN6, RABEPK, ESS2, SPATA17, TGM4, PDIA3, TMPRSS2, CCL2, SVIP, TSFM, DOCK10, RBM28, NMB, CRLF3, TMC6, DDX52, KANSL1, RORC, TNFSF18, RRM2B, SLC37A1,
EXPH5, GNAQ, ZNF738, PEX3, GJB5, MALSU1, TIMM8A, JADE2, FRAS1, GABRA6, REM1, RABL2A, MR1, CIMIP6, TTC4, PPP1R37, MGAT4B, BMS1, SULT1A4, MAP2K2, LEPROTL1, PITX1, TMUB2, PRR13, CA4,
STARD8, SLC19A4P, DNAH14, EXOSC2, ARL14EP, CHTOP, BCS1L, TRPM2, GAB2, TFAP2A, MCF2L2, EMD, SLC25A35, LPIN3, PSMC6, WAPL, EML3, ZNF80, AGPAT3, WEE2, CATIP, EDNRB, PTPRT, DGAT2, SLC35F5,
SMPD1, USP40, CCN3, NHLH1, TUBE1, SMDT1, KIR3DX1, COL4A5, CD37, LRRC72, SCGB3A1, FBXO8, LAMA1, SLC16A3, MGME1, FYB1, NDUFB4, INO80D, GJC3, MED12, NFIX, ERCC5, EIF5B, RAB7A, CHORDC1,
SEC24B, PLXNB3, NOB1, RSPO3, C5orf24, SP9, IGF1R, MRPL14, WIF1, ZFC3H1, NCK1, TIGD5, CCDC107, ADAD2, CIRBP, TRAPPC3, UBN1, PARM1, FAM193A, TSKU, NAMPTP1, COQ3, FCRL6, TAF6, PSME1,
ERCC6L2, LDHAL6B, NUDT4, CCR5, PDCD1, IFI44L, DEMA1, SLC22A25, FDPS, DRC11, MDM4, PKD1L1-AS1, SLC28A3, PSMD2, NDUFAF6, MAP3K6, KLHL12, ZNF354A, LMBRD1, MAD2L1, MEGF8, HAPLN3, EIF2A, PRSS22, RENBP,
QSOX2, ZNF704, P2RY8, TUBB1, UNC45A, RYBP, HAUS1, TCP11L2, FHOD3, SLC25A31, LOH12CR2, TCEAL3, DSE, CELSR2, DNAJC9, CGRRF1, SLCO1A2, PHYHD1, IFTAP, RASSF2, TMC3, MELTF, SLC4A5, DUSP23, PTPRC,
PIAS1, EPHB2, CABLES2, PDSS1, FAM241A, FMN1, MT-CYB, NME7, TOMM6, RASSF5, PHF24, CCNL1, LOC100996378, SPINK2, 61E3, LACRT, PLEKHF2, STOM, XKR9, ZFPL1, CASQ2, ADRA1A, CCDC13, FAM222A, CCDC121,
HDDC3, UPF2, GPRASP3, LRRC56, SCGB1D4, AAAS, DHRS13, PHETA1, TGFB3, ZBTB4, TRPM4, SPACA9, TPP1, DOCK7, FANCF, ZNF609, CNOT8, TSEN54, IL7R, ALG8, YI025, ABHD8, GRIA1, NPPA, CLDN9,
HMGCLL1, ARK2C, FAM43B, RBM46, FIZ1, DNAJB14, DCBLD1, AACS, SETD4, CNNM1, THAP1, IL17RA, ZNF569, TMT1A, PML, PBDC1, GLCE, RUBCNL, UBB, DPPA4, PDZK1, BORCS5, HORMAD1, DUT, ADAT1,
MOSPD3, HLCS, DMXL1, COBL, PRR25, MSL3, MAP1LC3A, CNPPD1, TICAM2, POLR2L, HSPB9, LINC02693, PAK6, GET1, CLCNKA, MYCT1, TCF3, FOXJ1, CLDN5, GLUD1, FH, SLC7A6, TLK1, GARIN4, KCTD13,
MRGBP, MOB3C, TRIM23, PHC3, SH3TC2, ZDHHC9, DCAF12L1, SLC27A3, ANKS6, RTRAF, TMEM268, DECR1, GALNT10, PCYOX1, GCNT1, SNRNP48, TP53INP2, ANKS1B, FKBP15, MPST, AASDH, TRMT10C, GPNMB, SIRAL1, PPRC1,
LGALS7, SDR42E1, S100A9, KRTAP2-2, DLEC1, RPP38, ATR, TMEM150A, LYPLA2, EIF3C, MAPK1, BTNL9, SLC5A11, ARHGAP44, YTHDF2, IREB2, WEE1, ARHGEF17, CBX3, ASB13, DERL1, IL10RA, MRPL35, ISG20, TSPAN13,
SMC6, KRR1, SNTB2, ATPAF1, SHANK3, LETMD1, DRAM2, RIBC2, OLFM4, STX19, ITGA2, EXOSC4, MOGAT3, PEF1, RHOBTB1, DCPS, SPIC, TRMT13, SRSF7, ATG16L1, COA7, CAND1, NCOR1, SLC46A1, RANBP3L,
B9D1, LRRC37A, RCSD1, MTRFR, CDH19, AGAP7P, BCL2L1, TERF1, ADO, NIPAL2, MON1A, PCDHB12, MDP1, MANSC4, NSD2, SRGAP3, HEBP1, INSR, STEAP4, MYOCD, CACNB1, GFRA3, MTFR2, UCMA, UBA52,
KCTD7, DDX56, CCT5, FAM187B, PRMT2IP, AGMO, ASAH2, FXYD5, C14orf39, SNX24, NMNAT1, ZC3H7B, STT3A, MXRA7, C1orf56, NTMT1, SLC51A, DCUN1D3, PNRC1, UBE3B, CERKL, BAIAP2L2, ZNF552, TPGS2, RARB,
PRKAR2B, GRPEL1, MRPL28, RAC1, SMYD3, TRAF3, FASTKD2, GIPC2, CD8B, OR51J1, LOC101060360, MMP11, UBL4A, CDCA7L, ZNF782, SIMC1, ZNF136, CP, ABCG5, SMARCA1, RNF10, RPS4X, SRC, KCNE4, GPR4,
MEGF9, EGR4, KIAA0087, ODR4, AP2S1, HTR3B, TP53INP1, SETD1B, VEZT, PRMT2, ACAT1, EZH2, DPH6, CRELD2, HSD17B3, AP3M1, CSN2, DMRT2, ADAD1, EXOC3L1, FASLG, NOMO2, SNRPC, LYLDT1, ATP9B,
FAM76A, UBE2J2, GAB3, NCLN, PGAP4, PLA2G3, PGK2, CHMP4A, ARLN, ABI3, MT-ATP6, SPNS2, SAMD14, EPB41L4A, ZNF426, PADI3, SH2D5, CARS2, DAPK2, QRFPR, TMEM231, LRTM2, RDH11, RPL27, NECAB3,
ENTPD5, ZNF320, TTC24, RNF121, PCDHB10, CD302, GPR180, MIIP, AADACL4, GNMT, SLC23A3, MISO1, CASP7, CD163L1, NHLRC2, CLTB, IGSF3, SLC12A9, SNX11, MEOX1, DSG1, SEC14L1, NBPF6, ZNF41, FAM221A,
RAB22A, TMEM40, PHB2, ERCC6L, NUPR1, GCSH, ENPP3, SBSPON, ADISSP, MYOM1, DOK4, SYTL4, CCKBR, RECQL, DUS1L, CLEC4F, MPEG1, CCNG2, PRKX, AFTPH, SERF1B, PTK2B, CLEC11A, CDC42EP4, BEND4,
SNX2, GTPBP4, C6orf58, CGNL1, STAR, UQCRH, KCNH2, LRP1, C9orf40, FAM111A, MMP10, ASIP, P4HTM, METTL17, STX1A, KMT5B, STAT6, NTF4, INO80B, SEPTIN2, ATP8B1, KIAA0513, VPS33A, C1orf198, C1orf115,
HPF1, TIPE3, TRAPPC8, TIMMDC1, TRMT1, GMCL1, NREP, CFAP61, AMY1A, PPFIA1, MIEN1, APOC2, NAT14, TMEM87A, OAS3, PYGO1, SYDE2, RBM48, RAD51B, NEFH, COX10, FLNC, TENT4A, GNL2, STAT2,
ABCG1, SERPINH1, ATG4B, DHRS1, IRS2, TC2N, SLCO4A1, MSH2, NOAZFP, CRACDL, EWSR1, LRRIQ1, PCDH17, TLE6, IMMT, TTLL2, GAK, SSBP2, PSAPL1, ZNF189, IGSF8, MRI1, RNF216, RPS17, IRAG2,
PARD6A, MSI2, SIRT7, ANGPT1, BRF1, TMEM184C, KLK14, RFNG, EXOSC5, ZNF256, SERPINB9, YTHDF1, MAP3K13, MRPS24, PLA2G10, PCF11, RAP2B, GAREM1, DYNC2I1, INCENP, BRI3, MAN2A2, RSPH6A, SEMA3A, EPCIP,
TMEM183A, RLN3, GPRC5C, C19orf12, TMBIM6, C15orf40, NFKB1, SEMA7A, CFAP44, PLCB2, POLK, SPAG4, PARVA, ATP5PF, FAM168A, CPXM1, ZEB1, ADCY6, THAP5, ACOD1, MAN2B1, PYHIN1, TMPRSS15, ZNF286A, MRAS,
SGTA, TXNDC12, ADSS2, CD96, PDPN, AFAP1, LUC7L3, SESN1, TAF4, MAGI1, PPEF1, TXNDC5, ZNF581, SRP14, PRSS48, SLC18B1, ZCWPW2, ETFB, GP6, SLC12A4, CAV1, PCYT1A, VWA3B, MAPK14, CEND1,
ACTR5, CDT1, TCL1B, RUVBL2, DACH2, LAT, MANEA, SYT7, RUNX3, ZNF148, DDX3Y, POLR2J3, MRPL20, CAPN7, IRF6, NCAM2, RORA, PEX39, ASZ1, PSMA2, OXSM, HEATR9, COX7A1, GRAP2, FCGR3B,
LRRD1, CCDC120, C16orf46, CDC37L1, ZCRB1, CFAP92, PLIN1, LIPJ, DIS3L2, WDR49, MRPL1, MCM3, TCEANC2, GOLGA5, TG, SYNDIG1L, CCDC138, A8MUH5, CT45A2, CNTN5, CERS4, SLF1, PDCD6IP, TSSC4, PDYN,
FNBP1, NPY2R, SLC4A10, SERPINB12, NDNF, TRMT10A, PPIG, MED8, MAGEC3, IRS4, GPAA1, INTS8, TAF9, CDH6, CCNY, NEXN, DUSP2, EIF1AD, PLD2, HSPB6, FAM27C, GPR143, ZNF783, FCRL3, CD300LD,
RAMAC, RMDN3, TCEAL4, IGBP1, RPS27L, HOXB9, CD4, SLC35B3, PDZRN3, CEBPD, GAPVD1, YBEY, TEX29, KIT, SLC6A12, P2RY13, CCM2, RBM47, L1TD1, ZNF229, MINPP1, PLAA, E2F4, CYP4X1, TCEA3,
ANKRD13B, MROH9, TMEM187, AKR1C1, MAGED2, PHETA2, NRIP1, RNF208, MYLK, USP24, CNBP, ADRB1, TMPRSS7, B8ZZS3, SFXN1, CHKA, KRT23, KBTBD11, LAMB4, ODF1, UBQLN2, ZCCHC14, SEC22A, ANK2, PLET1,
SLC6A13, KCTD17, RPRML, ACP2, FKBP10, SDF2L1, HCAR1, Q9H3C3, DNM1L, LAMTOR5, BLACE, PPIC, CC2D1A, FBRSL1, INSYN2B, NIM1K, ING2, MAK, PLA2G12B, EPB41, EXOC3-AS1, FUT2, TMTC4, CASP3, AK2,
MYBL2, RCN2, POLE2, NUP155, LZTS2, GALR2, SCLT1, PKIG, SKA2, RPL36AL, SDC2, SPATS2L, TIMCC, COL27A1, GNB2, NUP214, YTHDC2, PAQR4, CPSF2, CORO2A, TPP2, BATF, ACTN1, ROMO1, THAP8,
INO80C, NEK3, TGIF1, NUDT7, CYB5R2, KLHL28, MLLT11, NACC1, CLINT1, DHX16, SLC30A8, QTRT2, POLA1, BAG3, TXNRD1, ZNF16, TTLL12, RNF38, CFAP144, NOVA1, TNIP1, NAPG, VAMP1, ZNF789, TBC1D32,
AJUBA, PITRM1, KBTBD4, ANKRD52, TGM2, SEC13, KLHL17, MXRA5, MTRR, FAXDC2, SNX17, ATF7IP2, HOXC11, TENT2, CCDC66, FLT1, NEU3, FAM50A, SNX31, ADORA2A, PCDHB11, ARSD, FAM13A, ATP8B2, PABPC1,
NMD3, KLF6, PRKACG, PDCL, CSNK1D, IPO9, C1QTNF1, BBLN, DDX28, ADCK5, FCHO1, RPS11, FAF1, RPL23, B3GAT2, NRXN1, SERHL2, ZNF750, A1BG, CHRNB1, FOXRED2, NIT2, ZNF414, MAPK8, FCHO2,
ST3GAL1, OAS2, MAPK4, ZSWIM9, TOM1, FOXN2, ROCK2, ADAMTSL2, TUFM, ABCC9, CCL4L1, PPP1R2, SLC25A51, IK, TGFBR1, FAM174A, DAZAP2, RESP18, P2RY12, DENND10, LRAT, SIGLECL1, RFC2, ACP1, ELF2,
SHCBP1L, PGLS, INVS, FDX1, EVI5L, HERC6, RAP1B, KCTD15, BCKDHB, TCHH, SETD6, NSMCE2, SLC66A2, ACVR1B, POLR1A, CYB5B, FOXO3, DOCK8, STOX1, ACSBG2, ICAM1, WDR93, CCDC102B, APBB2, NPY4R,
STPG1, ZNF277, MRPL19, ZNF736, CALHM5, APEX2, SERPINA7, CCDC7, EME1, NDRG3, SP3, FBXL2, DMWD, RAB40B, METTL27, FABP5, C6orf89, ARHGAP25, ANTKMT, KIAA0753, TOR1A, GPR137C, SRRM3, BTBD6, BPTF,
DNASE2, ZNF100, HLF, RCCD1, COPS4, RABEP2, MTCP1, TSR1, B3GALT2, HAUS2, CWF19L2, ZNF227, RPP40, UNC13B, TEX13B, ZNF84, ADAMTS15, AKAP9, MROH1, KCNF1, SSH1, MBTPS1, LDLRAD2, ZNF770, ARHGAP29,
CLCC1, CYP51A1, TNFRSF13C, TBR1, ADAMTS17, BHLHA15, ZNF268, METAP1, CSNK2A2, SSU72, DGKD, CBFA2T2, POU4F3, STEAP1, GRIN2C, GIT1, EXOSC6, ILF3, GLUD2, E7ENT1, EPN3, MSRB1, ARPP19, KRIT1, RANBP2,
DIO2, PIP4K2B, DCAKD, VASH2, LRRC14, PHF11, COL5A2, PDZD9, DENND2A, MAFF, SMO, IFITM10, SPTLC2, PNKP, SPOPL, PEAK1, JAM3, MSMP, FITM1, KLF17, STYXL2, GNA11, UTP4, VPS45, HCCS,
EMX1, PRIMA1, XPO4, GPX1, RBMS1, GTF2H5, POTEB, EXD2, NID1, FKBP11, THAP4, ISM2, ITM2C, DYNLT2B, GRAMD4, C10orf88, FBXO11, PMM2, CFAP69, ZNF79, NUP50, TGFA, ELP5, CSDC2, ZP1,
PPT2, KDM1B, KMT2C, MKS1, TRIM16L, TBX21, DEFB125, FKBP14, FAM86C1P, PI4KB, NIBAN2, PLA2G6, ARHGEF15, KRT80, ZNF174, SMIM20, EIF4E3, C1orf116, NAA60, IGF2BP2, CHIT1, VPS4A, UTP11, TCF23, ANKRD55,
CDK2AP2, PPP1R14A, MYO1C, EVA1B, RAB1A, ZNF610, RPL30, AQP3, EMC10, IL1R2, NPY1R, ABHD10, MMAB, KLK7, SLC25A19, FBXW10B, RNF214, SHLD1, TBC1D30, LGI1, CXCR5, MSS51, KRT4, SGSM2, MOCS2,
LYPD2, FBXL20, KIFC3, PGP, CYFIP1, OOSP1, PIGS, RSAD2, FZD8, MAGEH1, TEX22, SLC28A1, APMAP, YK019, EN1, RPAP1, MED15, ZNF48, C1R, USE1, AQP7, ERCC8, IGFBP2, DLST, KRT76,
CMTR2, UTP15, RPL10, CDK5RAP1, TAGAP, OLFML1, AKR1C2, CUL9, NDN, CD55, YKT6, PRB2, RMND5A, BRD8, SCTR, KATNAL1, MAGEB5, ADAP2, PGK1, ZCCHC2, SUN1, C2orf42, NACC2, RAB41, HPGDS,
ARHGAP40, SNRPD1, CBX7, COL6A1, LIG1, PRR29, CPLX3, VGLL4, TUT4, RAP2A, SECTM1, ZNF337, NAALADL1, KIAA1217, BUB1B, ARL3, DCN, PEDS1, SH3BGRL2, PARP4, SHE, NOP56, RBM15B, ETFBKMT, COP1,
BARHL1, SYT9, CD274, CELF2, DPY19L1, TNFRSF18, WDR3, BNC2, PGD, PSME3IP1, NAB2, LYST, DNAI4, CTNS, FAM135A, THADA, KRAS, JDP2, DHX36, EDN1, UBE2D1, GOLGA6L2, LAYN, OSER1, MED26,
ZBTB7A, SORCS3, NHSL2, TMEM163, OPA3, TMEM128, RGS17, ITGA2B, C7orf57, PYROXD2, CCDC78, DZIP3, ZNF35, CCDC112, DBNDD1, DYNLT3, SEMA6C, ANKRD35, CLN8, RASA4, XYLB, FGF21, CNTLN, ZNF512, TRIP12,
TYMP, CRISPLD2, POLE4, LASP1, GON7, PUSL1, DHX30, DGAT1, SLC2A8, AMPH, BNIP5, C17orf58, NARS1, PEX11G, WNT5B, PODN, TMEM42, FADS1, CLEC7A, METTL4, HENMT1, PYGL, CCDC97, TSPAN17, MIPOL1,
EHHADH, CEP83, MXD1, ANKRD12, SLC11A1, RAB38, C11orf65, C17orf78, ZNF831, ZBTB40, UBE2H, ZNF135, CCDC83, PCDH11Y, PPIAL4G, ZBTB46, PLPPR3, THSD1, H2AP, ZNF823, RBMS3, MSR1, WDR35, IFNAR1, INTS10,
ENTREP1, MPLKIP, MICAL2, PPP1CB, PAXX, ATAD2B, ADIPOR2, FGF11, HIF3A, YS003, RBL1, SRRM1, MIR1-1HG, ARHGEF38, ANO8, GPR135, POP7, HNF1A, GATA4, DSP, LRP6, GRHL2, AKT1S1, WDFY2, DUSP16,
GNPDA1, GUSB, RDH13, STX18, BOLA1, SAXO5, CBX4, IP6K3, ZNF721, ZNF134, CMC2, C7, MCF2L, ZNF691, CACFD1, COX15, MCUR1, SLITRK5, TRNT1, TAF15, ZNF117, VPS37D, PNPLA7, SLFN14, MYH14,
CYP2A7, CADM4, NCOA3, UBE4A, GBF1, CNMD, HSPA4, MFN2, WDR59, RRP15, PRSS36, CCN2, PLOD1, RASSF3, RFWD3, PHF12, CYP4B1, TPK1, ANKRD13C-DT, PDE8B, KDELR2, UMODL1-AS1, SYTL1, COX6C, AFF1,
ATP5MF, CCL17, SGMS1, MANSC1, ELMO2, RTN2, GANC, NDUFS4, SDF4, BDKRB1, TSPAN12, PAPOLA, UCHL1, SPINK1, CAMSAP2, ISYNA1, RAC2, LONRF3, FAM78A, MAGI3, SUPT16H, ETV5, ALG12, CD209, SLC25A53,
INPP5E, UBE2Q2, HNRNPAB, ZNF264, SERINC3, CDH1, MTMR3, LYSMD2, CIMAP1D, MYO5A, CLEC16A, TSPAN1, AMACR, EPC2, NR2C2AP, SCUBE3, NPC1, C12orf57, STARD3NL, PRR15, IRX2, ADPRS, SCARF1, NOC4L, MYO1F,
MANBAL, G6PD, REDIC1, CENPV, MINAR1, CEP128, FERRY3, RSF1, DNAJC11, TOX4, BOLA3, WDR24, TESK2, GRK4, HMCN1, SNAP47, TMEM150C, UBE2I, MFSD8, KMT5A, B3GNT4, OSBPL9, COQ8A, AK4, ATG5,
MAT2A, ABCC5, LAMB3, PRTG, FCGR3A, GTF3C6, NPR1, GTPBP10, BRD9, GMPR, FOXP1, SRL, RAD1, MAML3, THUMPD1, TSC22D2, DOHH, PPP3CC, HDAC7, CEACAM4, USP44, EMID1, CLIC2, POLR2H, TAF10,
WFDC1, GCA, EGFL7, GNPAT, SBF1, TET1, ERN2, ZNF614, GPC1, HMGN3, SDSL, IKZF4, CALB2, TRPM1, ITGA4, PTH1R, MECR, AGPAT5, TEX10, MARCHF9, TCTA, EBF2, CDH5, WDR89, TMEM175,
PLA2G4A, RAB15, IL13RA1, NADK, RIC8A, NPSR1, KRTAP25-1, FRZB, POLR3C, FKSG49, ZNF813, SCAI, ANKFN1, SMG9, FAM32A, KDM1A, RESF1, POFUT2, ZNF112, FAM43A, ESPN, GRSF1, ATIC, TXNRD2, CPT1C,
POM121L7P, C3, GLT6D1, USO1, TNRC18, PDIK1L, ANKRD30A, IZUMO4, MCM7, C1orf105, ZNF692, U2AF2, ZBTB44, KRT17, KCND3, APBA3, VCL, MOB3A, RNPEPL1, MRPL58, ANXA1, OBI1, ATP2A3, PIK3CA, PRELID2,
APOBEC3D, CMTM1, UBA1, NHLRC1, FRG2C, ZNF644, HECA, PLEKHB2, NLRP2, TNKS, PLRG1, EP400P1, FAM184A, YIPF3, PELI3, STRA13, TIMM9, MLKL, VSTM4, RFX1, ATF4, DPPA2, ZNF213, ORAI3, TRAFD1,
WDSUB1, DSC1, ARL15, GRIN2D, CABIN1, POTEG, GYS2, NELL2, SP1, PCDHB8, GCC2, S100A8, SOSTDC1, ZDHHC18, RBM14, PRDM4, CABS1, RPL5, THRSP, ZNF146, DLG5, ENPP4, PDIA5, C2orf76, COL22A1,
ZNF322, TTPAL, SRGN, OTOL1, DAP3, COA3, RRAS2, AFP, LIMS4, ACKR2, CPD, IL25, BRD10, ZMYND12, COX8A, TMEM208, AEN, SLC47A2, SNAP29, ZNF629, TMEM44, MVB12B, ZNF607, PNN, FAM180B,
SF3A3, PPM1E, CDR2, RBMX2, SNRNP40, TFF1, CARM1, RAD51, EMC9, MTF1, GPRC5D, ETF1, PRPF31, NKAP, RTL10, PSMA5, ECH1, PPP2R2A, PPP4C, BCL2L12, WASHC5, DDX31, REP15, LRRC40, COL15A1,
CLCA4, CA8, ARAP1, CCNE2, KLHDC1, PDE1B, LFNG, RSRC1, VMP1, SSX2, HPCAL1, MAP1A, ABR, PIK3R4, TAPBP, SAXO1, TNFAIP3, NCBP2L, KLB, GTF2A1, FBL, C21orf91, INO80E, TFDP1, ZNF281,
OSMR, ERAP1, SAE1, ASCL2, RABEP1, IRF1, SP8, MKI67, ALDH16A1, SNAI3, PIANP, NARF, HMGA2, BCO2, SCUBE1, KANK4, FRMD8, BLTP3A, N4BP2L1, H2AC19, VSIG10, MZT2A, PLA2G12A, ZC3H12C, TBL1XR1,
OR5T2, C1orf21, LINC03124, FOXM1, EIF3G, GRIK3, NPIPB7, NPIPA1, EIF3D, SNRNP27, INO80, NDUFB2, ILK, LEO1, SMARCC1, LMNA, PUM3, FAM153B, TMEM102, TTC5, H7BYB4, HELT, HERC5, RAPGEFL1, SAAL1,
IGFBP6, PUM1, PSMB2, PIP5K1C, DICER1, PARK7, MYO6, MCEMP1, ACTRT3, DSCAML1, SUMO1, CLP1, MGRN1, SNAPC5, WTIP, CRTAC1, GBP2, MSANTD3-TMEFF1, EVI2B, RGS10, PCNA, SCGB1C1, PPP1R12B, AMDHD2, SCAND3,
TUBB3, CDC20B, LOC100128264, LOC729974, GRAMD2A, MTERF1, EPB41L3, DPM1, CDKN2B, COLEC11, RAB39A, CDH23, SCN3A, FGF5, HRK, DDAH1, RPL24, EIF4A3, RPF1, LIMCH1, RAB4B, PIK3CD, DCDC1, PFN3, RBPMS,
ZNF573, ME2, OTUD1, ARPP21, KCMF1, SNAI1, PRDM6, PIGM, KRT75, SLC2A5, KANSL2, ITGA1, LINGO2, GNPNAT1, MCU, ACAA1, IFITM1, NANOS2, SRMS, SLC13A1, BGN, LIMS1, C2CD3, L3MBTL4, SIPA1L3,
RPL32, DNAJC30, COL1A1, TOMM7, GNL1, ERGIC2, KRT9, COMMD2, KCTD4, BLMH, CCDC167, MXD3, FAIM, DCC, IL18R1, RBM17, NAXE, NR3C1, MCRS1, NAA16, SNX1, MYL12A, FAM107A, RHBDD1, FRMD5,
DESI2, PIK3R5, PALB2, SLC37A2, RAB2A, TLR6, BLNK, SPATA20, ZNF799, ASB10, RAMP3, TDRKH, DHRS7C, ARIH2, FCER2, KHDRBS2, GALM, CBARP, DNAJC14, FAM8A1, OR4K1, SPSB3, CROT, MSRB2, SEC62,
KPNA3, TBC1D24, MAP3K4, NIPSNAP1, IFRD1, AL137798, SLC22A5, UXS1, TINAG, RAI1, AK3, PET100, CHADL, TMEM138, PNISR, SHQ1, CXorf66, PGS1, BIVM, PPDPF, SELENOW, SRP68, CFAP52, ACAD9, INTS9,
Q86VG9, RIBC1, MLLT10, AMER3, CBS, RTN4IP1, C8orf82, COPE, VSTM2L, ANKRD30B, DUSP1, NIBAN3, H2BW1, ATOH7, UBR3, ZNF408, NUDT8, HSPB7, LPCAT4, DSC3, KMT2A, CBX1, HELZ2, RAB3D, RGS16,
ZNF559, KLHL6, MT-CO3, NES, NEO1, FRAT1, ALDH9A1, BCCIP, SLC25A26, AOPEP, TRIM44, GPN2, LHFPL7, MRPL9, IL18BP, UCK2, JPH1, NFAM1, CD1A, PAPLN, ARID5A, HOXA1, LPGAT1, FBXL7, DNMT3L,
TRMO, ST6GALNAC2, CXCL2, WDR7, TTBK1, PTEN, ABCF3, RRN3, HLA-DRB5, XRRA1, SPCS2, HGS, NSMCE3, UNK, LRRCC1, RAB8B, NR4A2, AKAP12, RPS6KB2, NBN, SMAP2, SIRT3, GTF2E2, NXF1, ACOT6,
ELOF1, MEI1, C8orf48, AMN1, TNIP3, MEIOC, POLB, CNTRL, HOXA6, ZNF616, IRF2BP2, RPS19BP1, CEP120, PVR, FUT4, ABLIM1, DMRTB1, TOP1, GAREM2, HNF4A, ANKRD10, DDX18, MAD1L1, SUMO3, GALNS,
ZNF233, ZNF480, KAT6B, MNT, MTOR, RPL15, BHMT2, MAN1A2, ABCC10, SRSF6, TRIQK, PPTC7, CYLC1, LBH, TCEAL8, LCA5, GSX1, ZNF613, CDKN3, NR4A1, FHDC1, TET3, RNASE7, RRP1, ALPK3,
KRTAP3-2, POLR2B, PKD2, FAM162B, CSRNP3, UPK1B, RBM6, CORO1A, SH3BGR, THAP7, PPFIBP2, HECTD2, NSD3, ABCC12, THBD, URB2, PCCB, PIGO, OAF, LIMA1, ZYG11A, QARS, MMP14, TUBA3E, ZNF418,
KLRB1, PRR27, SLC22A14, EXOSC3, DOCK5, SEC23IP, FABP3, LRIG3, ST20, RBBP8NL, GSTO1, RASSF7, DYRK1B, ZNF347, CBX8, AKNA, TMEM131L, GASK1B, H2BW2, IFT172, C11orf52, BLM, CD1B, JAKMIP1, CDC7,
FAM227B, CACYBP, CD109, XPA, TUBG2, PRKAG1, MMP15, ZNF75A, MPZL1, MAST3, FBXW9, B4GALNT4, CCIN, OGDHL, PPP1CC, XYLT1, FASTK, LOC285095, ATP5IF1, POMT1, TMEM209, SLC61A1, BET1, GUCY1A1, S100A10,
LNX2, RHD, PRMT9, NKX1-1, FHIP1B, TRIM29, CALCRL, INTS2, COLEC10, LAMP2, RELB, SESN3, MAS1, SEC61B, NETO2, SYCP2L, GPX2, CHN2, YG018, EAF2, EPHB6, HDAC9, CPSF4L, WFDC2, C9J9V8,
SACK1C, SLC26A2, LTB4R2, GSDMC, DESI1, TATDN3, SLC10A7, CTBP2, USP35, SUZ12, FGD2, SOX17, LZTS3, GNRH2, STRBP, CFAP57, DNAJB9, HAL, SLC49A4, TBCE, RNF17, TFAP2C, CORO6, DKFZP667F0711, SLC2A4,
MEF2B, CERCAM, GPKOW, LINC01561, AP1AR, ULK3, PRR5-ARHGAP8, PHPT1, ASCC1, SNURF, PPOX, NDUFAF4, WDR48, SAYSD1, PRDX6, ATP9A, COMP, SEPTIN6, PLEKHG5, RNF146, LOC100506127, CT83, AKNAD1, MTTP, FERMT2,
LDLRAP1, FGFRL1, KNSTRN, CNOT1, USP10, PTMA, NWD2, ZNF512B, HSPA12B, HPN, EPS8L2, PLEKHM3, OSTF1, CCL5, RTN1, AUP1, COL20A1, LEMD3, WRNIP1, P3H1, FEN1, AXDND1, TWF1, MPP3, ATF3,
GORASP2, CEP192, TADA2B, PPM1B, SCAPER, CCNDBP1, WWC3, KRABD3, HNF4G, PEBP1, CHD1, CCDC51, ELOVL7, GPRIN1, SLAIN1, ZNF44, RPL26, UNC13A, GABRA4, UGCG, RNF114, EFHD1, COA6, FAM171A1, HDC,
AMY2B, PURG, ELF5, JRKL, ALLC, OFD1, CRB3, MINK1, LCT, STAG2, SAA2, RCC2, MTSS1, CILK1, OSGIN1, LRRC26, TIMM8B, SMPD3, MPPED2, TPD52L3, WDR88, USP30, MYOM2, SLC6A8, MRPL54,
SMPX, SLC20A1, CCNC, KLHL34, DFFA, TOGARAM1, FAM47E, NENF, ZFYVE26, CCDC18, ESF1, PLD4, RFXANK, MACROH2A2, CRABP1, DNAJC16, RAB34, FBXO38, SLC5A1, PRPF40A, BPNT2, FBXO21, FAM3C, SLC35F6, RGS7,
SESTD1, BOD1, SEPTIN7, ALDH7A1, TYMS, PSMA3, SOCS5, ADARB2, ADPRH, SNX32, NR2F2, MRGPRF, MYO9A, CNIH3, ITGB4, MPP1, KIF18A, TLCD3B, TFRC, MRPL33, TUFT1, EEF2, CENPK, DMPK, CCL19,
SLC5A10, FHL5, STMN1, ARF4, TEX14, PGAM1, ZNF532, SPEN, DGCR8, DHX29, B4GALT3, RAD18, GMEB2, TGFBRAP1, RHOH, PHACTR2, TMEM255A, SPATA31D1, OVOL1, B3GALT6, NKX3-2, RBM18, ZNF471, HSDL1, ALMS1,
RC3H1, PKNOX1, LPA, MT1X, PTPN2, JUNB, FBXO43, SOST, CHDH, ALDH5A1, DLG3, CHMP5, XBP1, SEC61A2, CCDC127, SCCPDH, RAB31, AP3M2, INA, SMARCD3, GNG5B, HMGCR, ALS2CL, RDX, THRA,
ARHGEF37, CRIM1, GEMIN5, CTDSP1, CTNNBL1, TUT7, YWHAE, RPS3A, POF1B, MRGPRX3, LGR6, GOLGA7B, SMU1, GSTA5, SGSH, FSTL3, YAP1, EXOC3L4, TSPYL2, LRRC27, SLC39A6, FGFBP2, TCAP, TMEM116, SNRPB2,
IL23A, P2RX3, CFI, KCNE5, H2AC17, BIN3, ALCAM, RCN3, STAM2, USP13, HCN3, ZC3H4, MUS81, ECD, SETDB1, AASS, SRPX, CDO1, SCAMP5, BMPER, FRG1, CSTPP1, BIRC7, DCUN1D4, CPN1,
ORC6, HEMGN, IFT88, HSF4, CARMIL3, PKN2, CASTOR1, AGAP5, IBTK, L3HYPDH, C6orf136, OR10J3, GALNT3, PDS5B, API5, PSMC4, RIOX2, KLHL7, GIP, ZNF248, PAX4, NUDT16L1, SNRPA, ZNF528, ATP6V1B1,
SLC12A3, CFAP410, ZNF593, ADAM15, PGAM4, PAX2, AP4E1, RPLP1, ARMC10, SMOC2, SOX18, SPATA32, LRP5, MAP4K3, KIF13B, MT1G, CEMP1, RHOT1, TOMM20, ACVR2A, RNASE13, WDR4, TBC1D3B, RFESD, TRIB3,
KLHL9, LMX1A, FXYD4, COPS7B, PINK1, SLC16A9, HMMR, OGFRL1, LRRC28, SPMIP3, TPM2, PARP3, FCHSD2, KMT5C, TPPP3, MARCHF2, SBNO1, MAMDC4, PRDM14, UNC93B1, IGSF9, CSE1L, ELOVL2, CT45A5, OR5L2,
BAIAP2L1, KLHDC10, FRMD3, FCRLA, NFKBIE, TMEM219, C18ORF21, MECP2, FLVCR2, LOC100996485, AMOTL1, EPCAM, TGM6, NR3C2, LYAR, INPP5J, S1PR3, PNPLA4, ADAM12, DNAJC7, DLC1, SHISA3, NOTO, CCNJ, TAS2R42,
OTUD7B, ADH1A, ACSS2, PRSS33, LIAT1, IMMP1L, PEX2, OR8K1, NPAS2, FKBP1B, FASN, TNFRSF1A, RHOC, NT5DC3, TEX264, GNE, HBB, CCDC180, N4BP2, CDC42EP5, TBC1D1, FNDC7, MTX3, UGT2B11, POLD3,
RNF215, CELSR1, PLBD2, LMOD2, VPS41, CCDC59, TSC2, IL7, KCNK16, PIP4K2C, GSG1L, TATDN1, SERPINB3, RPS6KC1, LMOD3, LL0XNC01-19D8, TTYH3, PLAAT1, POC5, GTF2F2, ZNF791, CRPPA, SLC35E2B, RAB10, SMIM23,
EVPL, FCGBP, PSMG3, PIK3C3, MT-ND4, COQ2, RPL39L, PLSCR4, VPS35, SEPTIN5, DNAAF9, RAB12, PRSS54, TPH2, AK1, SERINC2, NCOA4, SACS, OTOP1, ACOX2, H1-7, SPAG8, REL, DNAAF6, ACSS1,
PRR15L, PLP1, TMEM129, UBASH3B, GSTM1, ARFIP1, SLPI, BTN2A1, AGGF1, TMEM14A, MRE11, RASD1, DERA, TTL, NAPEPLD, DCDC2C, CHCHD7, SCN7A, ERI1, RGMA, ITPKA, ZNF514, AGAP6, RPS29, NFE2L3,
PTCHD3, ACBD4, OCA2, POMGNT2, AJAP1, BTN1A1, TACC2, FKBP5, THYN1, ITGAL, CCDC80, ACE, FOXC1, CLDND1, PPP2R2C, KIF25, GMDS, ARID5B, CXorf58, ALKBH6, KLHL8, KLHL35, TAGLN, MAP3K7CL, RBM12,
GIMAP4, CD52, SH3GLB1, PLCB1, USP50, GSTA1, RNF220, EPHA4, VSTM1, BLVRA, CADPS2, UBE2D3, RPL10L, IDNK, CCDC117, MED17, NGLY1, IFT74, SIX6, ERG, DPYD, TEAD1, DENND4A, APCDD1L, KLHDC8B,
DYNLL2, GKAP1, BCLAF1, SLC2A7, URGCP, MKRN1, TMEM143, CLHC1, RNF7, GPRC5B, HTR2C, ZNF217, DEPDC5, TMEM69, IKBKB, TMEM86A, MRAP2, NCEH1, TRPM8, ITPRID1, RUFY2, CLCN6, MELK, ZKSCAN3, RDM1,
STMN3, GPN1, HTR1E, FBXL14, PIM3, DENND6B, ZNF212, PACSIN2, NLGN2, EIF2B2, CCT7, BRCC3, TMEM176A, DDX41, RGS5, RTP4, GTF3C5, HNRNPUL2, GSKIP, TMA7, HP1BP3, CDC123, TEX35, CPM, DAGLB,
DGLUCY, CDRT15, OR10Q1, ZNF365, NXF5, AMMECR1L, ALYREF, WAS, DTNA, RPP25L, DNLZ, NPR3, TGFBR2, STX3, LPCAT1, PLEKHO1, BTBD2, XYLT2, MC4R, ASB7, TRIM22, LCP2, CAMKMT, ZNF568, ARL13B,
CBX6, MOB1A, FOCAD, KIF4A, ATXN7L1, BPGM, SEPTIN4, ZBED3, FAM217A, SAP18, TRARG1, NONO, DUSP13B, DYNC1LI1, IRX1, ZNF439, F2, KCNA6, CLIP2, ISG15, ZNF33A, DLD, RUNX1, TM2D1, RHBDD2,
FLCN, OGA, C16orf86, XRN1, ZNF329, TMEM233, ASB6, PTBP2, MSLN, NDUFC2, ELOVL4, ZNF506, FAM86B2, SMCO4, TBCB, WASF2, CDC14B, DMAC2L, PPFIA2, ENTPD4, INPP5A, BCKDK, DPH2, CYP2E1, LRRC66,
GSTZ1, APOBEC3C, CARD9, TLE2, OSTM1, GIMAP5, PPIL4, SRPX2, AIFM1, ARPC5, THBS4, PPP1R1B, SCARB1, PRR16, SEC63, ANKRD16, LYNX1, AHCY, H2AC12, UGGT1, GNS, FAM168B, PARP1, BTF3, HIPK2
